Gene list: MP_INCREASED_CIRCULATING_SERUM_ALBUMIN_LEVEL
Species: Mus musculus
Database: MSigDB 2026.2.Mm, Mammalian Phenotype Ontology
Description: blood serum albumin concentration above the normal range
Exact source: MP:0002965

Members (91):
- Sirt4 (sirtuin 4)
- Kcnh6 (potassium voltage-gated channel, subfamily H (eag-related), member 6)
- Kdm4c (lysine (K)-specific demethylase 4C)
- Itsn1 (intersectin 1 (SH3 domain protein 1A))
- Gtf2a1l (general transcription factor IIA, 1-like)
- Gria1 (glutamate receptor, ionotropic, AMPA1 (alpha 1))
- Senp3 (SUMO/sentrin specific peptidase 3)
- Park7 (Parkinson disease (autosomal recessive, early onset) 7)
- Fas (Fas cell surface death receptor)
- Duox2 (dual oxidase 2)
- Agpat2 (1-acylglycerol-3-phosphate O-acyltransferase 2)
- Bloc1s6 (biogenesis of lysosomal organelles complex-1, subunit 6, pallidin)
- Sh3rf3 (SH3 domain containing ring finger 3)
- Nrgn (neurogranin)
- Ghr (growth hormone receptor)
- Hipk4 (homeodomain interacting protein kinase 4)
- Zfp691 (zinc finger protein 691)
- Ccdc92 (coiled-coil domain containing 92)
- Agtrap (angiotensin II, type I receptor-associated protein)
- Zc3h4 (zinc finger CCCH-type containing 4)
- Rexo2 (RNA exonuclease 2)
- Sst (somatostatin)
- Mcf2l (mcf.2 transforming sequence-like)
- Or9g4 (olfactory receptor family 9 subfamily G member 4)
- Dusp18 (dual specificity phosphatase 18)
- Atp5mg (ATP synthase membrane subunit g)
- Syt17 (synaptotagmin XVII)
- Pllp (plasma membrane proteolipid)
- Lancl3 (LanC lantibiotic synthetase component C-like 3 (bacterial))
- Aqp3 (aquaporin 3)
- Duoxa2 (dual oxidase maturation factor 2)
- Clpp (caseinolytic mitochondrial matrix peptidase proteolytic subunit)
- Aim2 (absent in melanoma 2)
- Lsm8 (LSM8 homolog, U6 small nuclear RNA associated)
- Mipep (mitochondrial intermediate peptidase)
- Zcchc3 (zinc finger, CCHC domain containing 3)
- Nr0b1 (nuclear receptor subfamily 0, group B, member 1)
- Foxd2 (forkhead box D2)
- Kptn (kaptin)
- Cth (cystathionine gamma lyase)
- Eif2ak2 (eukaryotic translation initiation factor 2-alpha kinase 2)
- Gfi1b (growth factor independent 1B)
- Exoc3l2 (exocyst complex component 3-like 2)
- Zfp54 (zinc finger protein 54)
- Zfp579 (zinc finger protein 579)
- Ubac1 (ubiquitin associated domain containing 1)
- C1d (C1D nuclear receptor co-repressor)
- Flnb (filamin, beta)
- Itga1 (integrin alpha 1)
- Hint2 (histidine triad nucleotide binding protein 2)
- F2 (coagulation factor II)
- Dcun1d5 (defective in cullin neddylation 1 domain containing 5)
- Vps37b (vacuolar protein sorting 37B)
- Kctd1 (potassium channel tetramerisation domain containing 1)
- Ltk (leukocyte tyrosine kinase)
- Ift43 (intraflagellar transport 43)
- Zfp760 (zinc finger protein 760)
- 1500009L16Rik (RIKEN cDNA 1500009L16 gene)
- Selenbp1 (selenium binding protein 1)
- Ap5m1 (adaptor-related protein complex 5, mu 1 subunit)
- Rsad2 (radical S-adenosyl methionine domain containing 2)
- Tmem87a (transmembrane protein 87A)
- Arhgef2 (Rho/Rac guanine nucleotide exchange factor 2)
- Atg7 (autophagy related 7)
- Atp2b1 (ATPase, Ca++ transporting, plasma membrane 1)
- Trnt1 (tRNA nucleotidyl transferase, CCA-adding, 1)
- Ebf1 (early B cell factor 1)
- Cidea (cell death-inducing DNA fragmentation factor, alpha subunit-like effector A)
- Eftud2 (elongation factor Tu GTP binding domain containing 2)
- Rras (RAS oncogene related)
- Nsg2 (neuron specific gene family member 2)
- Tmem167 (transmembrane protein 167)
- Rab33a (RAB33A, member RAS oncogene family)
- Slc5a10 (solute carrier family 5 (sodium/glucose cotransporter), member 10)
- Cyp19a1 (cytochrome P450, family 19, subfamily a, polypeptide 1)
- Clcn1 (chloride channel, voltage-sensitive 1)
- Slc15a3 (solute carrier family 15, member 3)
- Pitpnc1 (phosphatidylinositol transfer protein, cytoplasmic 1)
- Cldnd2 (claudin domain containing 2)
- Atg16l1 (autophagy related 16 like 1)
- Bscl2 (BSCL2 lipid droplet biogenesis associated, seipin)
- Ndfip2 (Nedd4 family interacting protein 2)
- Kiss1r (KISS1 receptor)
- Cln8 (CLN8 transmembrane ER and ERGIC protein)
- Dsg1c (desmoglein 1 gamma)
- Ubl4b (ubiquitin-like 4B)
- Mpnd (MPN domain containing)
- Cd209e (CD209e antigen)
- Gstm5 (glutathione S-transferase, mu 5)
- Lepr (leptin receptor)
- Fgf2 (fibroblast growth factor 2)
